Relations of Homo sapiens FEZ1 in curated interaction databases, through Pathway Commons

FEZ1 interacts with ABAT (BIND) [PMID 15383276]; ACTG1 (BioGRID) [PMID 12874605]; ADPRH (BIND) [PMID 15383276]; ADSS2 (BIND) [PMID 15383276]; ALAS2 (BIND) [PMID 15383276]; ALPL (BIND) [PMID 15383276]; ANK3 (IntAct/BioGRID) [PMID 28514442, 33961781]; ASPM (IntAct/BioGRID) [PMID 28514442, 33961781]; ATP12A (IntAct/BioGRID) [PMID 28514442, 33961781]; AURKA (IntAct/BioGRID) [PMID 28514442, 33961781]; BARD1 (BIND/IntAct/BioGRID/HPRD) [PMID 15383276]; BORA (IntAct/BioGRID/HPRD) [PMID 16169070]; BRD1 (BioGRID/HPRD) [PMID 16484223]; C8orf33 (IntAct/BioGRID) [PMID 21900206]; CCL7 (IntAct/BioGRID/HPRD) [PMID 16169070]; CEP126 (IntAct/HPRD) [PMID 15383276]; CEP192 (IntAct/BioGRID) [PMID 28514442, 33961781]; CIB1 (HPRD) [PMID 11856312]; CKAP4 (IntAct/BioGRID) [PMID 28514442]; CLASP2 (BioGRID/HPRD) [PMID 16484223]; COL9A2 (IntAct/BioGRID/HPRD) [PMID 16169070]; CREB1 (IntAct/BioGRID) [PMID 28514442]; CSTF2 (IntAct/BioGRID/HPRD) [PMID 16169070]; DGKD (IntAct/BioGRID) [PMID 28514442, 33961781]; DIS3L2 (IntAct/BioGRID/HPRD) [PMID 16169070].
FEZ1 interacts with DISC1 (BioGRID/HPRD) [PMID 12874605]; DNAAF5 (IntAct/BioGRID/HPRD) [PMID 16169070]; DRAP1 (BioGRID/HPRD) [PMID 16484223]; DYRK1A (IntAct) [PMID 35914814]; FEZ2 (BioGRID/HPRD) [PMID 16484223]; GEMIN7 (IntAct/BioGRID) [PMID 21900206]; GTF2F1 (IntAct/BioGRID/HPRD) [PMID 16169070]; HAP1 (BioGRID) [PMID 15383276]; HTATSF1 (IntAct/BioGRID/HPRD) [PMID 16169070]; HTT (BIND/IntAct/BioGRID/HPRD) [PMID 15383276, 17500595, 28514442]; IFT140 (IntAct/BioGRID) [PMID 28514442, 33961781]; IMMT (BIND/IntAct/BioGRID/HPRD) [PMID 15383276]; IPO7 (HPRD) [PMID 16484223]; KLHDC2 (IntAct/BioGRID) [PMID 28514442, 33961781]; LANCL2 (IntAct/BioGRID) [PMID 28514442, 33961781]; LRIF1 (BIND/IntAct/BioGRID) [PMID 15383276]; MAPRE1 (IntAct) [PMID 20547877]; MDM2 (IntAct) [PMID 20195357]; MED25 (IntAct/BioGRID) [PMID 28514442, 33961781]; MEST (IntAct/BioGRID) [PMID 21900206]; MRS2 (IntAct/BioGRID) [PMID 28514442, 33961781]; MYO5A (IntAct/BioGRID) [PMID 28514442, 33961781]; NBR1 (BioGRID/HPRD) [PMID 11856312]; NDUFB9 (IntAct/BioGRID/HPRD) [PMID 16169070]; NEK1 (BIND/IntAct/BioGRID/HPRD) [PMID 14690447].
FEZ1 interacts with NELFA (IntAct/BioGRID) [PMID 28514442, 33961781]; NRIP1 (IntAct) [PMID 35914814]; OLFML3 (IntAct/BioGRID/HPRD) [PMID 16169070]; P4HB (IntAct/BioGRID/HPRD) [PMID 16169070]; PAM16 (IntAct/BioGRID/HPRD) [PMID 16169070, 21900206]; PCNT (IntAct) [PMID 35914814]; PDCD7 (IntAct/BioGRID/HPRD) [PMID 16169070, 16484223]; PLK1 (IntAct/BioGRID) [PMID 28514442, 33961781]; POLRMT (BioGRID) [PMID 33961781]; PPP4R3B (IntAct/BioGRID/HPRD) [PMID 16169070]; PRKCZ (BioGRID/HPRD) [PMID 9971736]; PTH (IntAct/BioGRID/HPRD) [PMID 16169070]; PTN (BIND/IntAct/BioGRID/HPRD) [PMID 15383276]; PTOV1 (BioGRID) [PMID 33961781]; PTPRS (IntAct/BioGRID/HPRD) [PMID 16169070]; RAB3GAP1 (BioGRID) [PMID 16484223]; RAB3GAP2 (HPRD) [PMID 16484223]; RAI14 (BioGRID/HPRD) [PMID 16484223]; SAP30L (BioGRID/HPRD) [PMID 16484223]; SCCPDH (IntAct/BioGRID) [PMID 28514442, 33961781]; SCOC (IntAct/BioGRID/HPRD) [PMID 16484223, 22354037, 28514442, 33961781]; SELENON (IntAct/BioGRID) [PMID 28514442, 33961781]; SERPINH1 (IntAct/BioGRID) [PMID 21900206]; SH2B2 (HPRD) [PMID 15383276]; SMARCD1 (BioGRID/HPRD) [PMID 16484223].
FEZ1 interacts with SMC3 (BioGRID/HPRD) [PMID 16484223]; SPECC1L (IntAct/BioGRID) [PMID 28514442]; STAR (IntAct/BioGRID/HPRD) [PMID 16169070]; TAC3 (IntAct/BioGRID/HPRD) [PMID 16169070]; TAF1D (IntAct/BioGRID) [PMID 21900206]; TAF9 (IntAct/BioGRID) [PMID 20195357]; TBC1D25 (BioGRID/HPRD) [PMID 16484223]; TEDC2 (BioGRID/HPRD) [PMID 16484223]; TESC (IntAct) [PMID 31413325]; TLK2 (BioGRID) [PMID 16484223]; TOMM20 (IntAct/BioGRID/HPRD) [PMID 16169070]; TTR (IntAct/BioGRID/HPRD) [PMID 16169070, 21900206]; TUBA3C (IntAct/BioGRID) [PMID 28514442, 33961781]; TUBA3D (IntAct) [PMID 28514442]; TXNDC9 (IntAct/BioGRID/HPRD) [PMID 16169070]; UBE4B (BioGRID) [PMID 15466860]; ULK1 (IntAct) [PMID 22354037]; UVRAG (IntAct) [PMID 22354037]; WWC1 (BioGRID/HPRD) [PMID 16484223]; ZNF251 (BioGRID) [PMID 16484223]; ZNF638 (IntAct/BioGRID) [PMID 28514442]; ZYG11A (IntAct/BioGRID) [PMID 28514442, 33961781].
FEZ1 is in a complex with DISC1 (CORUM) [PMID 12874605].